Transcription factor: RBCK1 (RANBP2-type and C3HC4-type zinc finger containing 1)
Species: Homo sapiens
Database: ChEA3 tissue library, pancreas
Content: genes co-expressed with the factor in samples of this tissue

Co-expressed genes (300):
PCED1A, RTEL1-TNFRSF6B, LIME1, UCKL1, TCIRG1, OGFR, HGS, RHBDF2, PACS2, ABHD16B, C1orf159, CAPN10, RNF31, SLC75A1, ARFGAP1, PLXNA3, TMEM259, ARFRP1, INTS11, RHOT2, HDAC10, ARHGAP27, TMEM175, ZMIZ2, GRK2,
ZNF276, SLC8B1, ATG4B, GSDMD, SSH3, DGKQ, RP4-583P15.15, EML3, RP11-927P21.4, TEPSIN, TRABD, FCHSD1, SBNO2, RECQL5, MTA1, DDX51, TAFAZZIN, CEP170B, AP1G2, INF2, SHROOM1, ZGPAT, LRRC14, HDAC7, PLXNB2,
MED15, PRSS22, KLHL17, RP11-566K11.2, DUS1L, POLM, FASTK, XRCC3, STAT6, ZNF335, AC093838.4, CTBP1, TNK2, BRF1, DTX2, EPS8L2, SAP25, ARHGEF1, PHYKPL, SH2B1, TMEM198B, TNFRSF25, TRMT2A, SH3GL1P3, TAF1C,
TMUB2, TUBGCP6, SLC26A1, ANAPC2, MZF1, WBP1, LMF2, TSC2, CLK2, DHX58, ACBD4, HEXD, STK11IP, NCOR2, FBXL8, DHX34, SHFL, IRF9, KAT2A, SIN3B, CYBC1, STK25, SIRT7, BRAT1, NDOR1,
ARRDC1, FAAP100, HSH2D, WDR90, RP11-274B21.3, TMC6, RFNG, PLEKHM1P1, DENND6B, DENND3, IDUA, ELMO3, MAPK8IP3, NAPRT, ANKRD13D, SCNN1D, ZNF341, TBC1D17, ZDHHC8, PNKP, KMT2B, SAMD10, DVL1, DGKA, PABPC1L,
TRAPPC14, STING1, CLCN7, CCDC57, ATXN2L, PLEKHH3, MAN2C1, MIB2, LRCH4, FHOD1, LTB4R, EME2, LAMA5, LRFN4, CLASRP, TMEM44, VPS9D1, DENND4B, NPEPL1, AGAP4, CHKB-CPT1B, RP11-514P8.6, CPT1B, CCDC142, CICP14,
ANKRD11, LPIN3, SH3BP2, PLA2G4B, RFX1, ARAP3, TECPR1, NUMA1, ZBTB48, UBALD1, UBA7, ATG16L2, PRR12, BICRA, E4F1, ATP13A1, TYK2, ABCA7, FAM193B, RNF207, SBF1, SYMPK, MROH1, PNPLA2, SELENOO,
ACAP3, ATP13A2, CENPT, KIFC2, DCAF15, JMJD7-PLA2G4B, ENGASE, KMT5C, PPIL2, FBXL6, RABGGTA, NRBP2, DIP2A, NEK8, RABEP2, SLX1A, GGA1, CDK3, ZNF692, RP13-104F24.3, AGAP9, APBB3, ZFYVE28, PRKD2, PIDD1,
REXO1, GLI4, SLC2A4RG, SCRN2, PML, ANKMY1, D2HGDH, ALDH16A1, MC1R, TEKTIP1, PRICKLE3, FAM156B, CNKSR1, PFKL, INPPL1, TPCN1, ATG2A, CAPN15, LRSAM1, SPSB3, DGKZ, HELZ2, SLC29A2, SIRT6, SYTL1,
SPPL2B, RP13-104F24.1, TRADD, ABTB1, FHIP2B, FBF1, FZR1, CDK5RAP3, SLC67A1, PIGQ, IL17RC, AHSA2P, PROSER3, POLL, MNT, MROH6, ULK3, RTEL1, APBA3, NFKB2, TMEM184A, CHKB, IRF3, AGAP6, SHARPIN,
AGER, HSF1, FCSK, ANO8, SLC12A9, PDLIM7, AGAP5, ADCK5, MIIP, NPIPB3, MAVS, FAM3A, MED24, RP11-1007J8.1, PPP1R16A, LCAT, RASSF7, IRF7, UNC13D, DNASE1L2, ZNF707, VPS28, SIPA1, TRIM11, EXD3,
TNFRSF14, SOX13, FLYWCH1, RP11-1212A22.1, GDPD3, MAP3K11, MAU2, MVP, ABHD17A, DGAT1, RAB40C, POLRMT, MNMIP1, TMCO4, CDK18, DTX2P1, SPATA20, UNC93B1, AGAP3, PPP1R12C, GET4, WDR13, TEDC1, APOL1, CACNB1
